Organism: Homo sapiens
Source: Enrichr library Orphanet Augmented 2021
Set type: genes associated with a disease
Resource: http://www.orphadata.org/

Genes (105):
GRIA2 CLVS2 CAMSAP2 DLG2 GLRA1 HMGCLL1 KIAA1549 ST8SIA3 TRPC1 SNAP91 BSN NMNAT2 DZIP1 STXBP1 HOMER1 NOL4 MARK1 HSPA4L TENM3 SH3GL2 AKAP6 SCN2A GALNT13 GRM1 DST
FAM171B INA PNMA2 ZFYVE9 LIFR NDRG4 EPHA5 RBFOX2 ZFHX4 ANK2 CAP2 MAGI1 CSRNP3 TTLL7 FMN2 PHYHIPL DIXDC1 CHN1 FAM13C PRKAA2 GLRB FIGN GUCY1A2 CFL2 TCAF1
LONRF2 MATCAP2 SLC6A5 SCHIP1 AHI1 SLC17A6 MAP2 CLASP2 MAGI3 CNTN1 SYT1 KIF21A EHBP1 ATRNL1 KIF1B PCLO PPM1E KCNIP4 CACNA2D1 KIAA1549L TRIM2 CPE ROBO2 GPRASP3 HSPA12A
FAXC KIFBP HECTD2 MPDZ ABI2 LRRTM3 GPHN MAP1B LRP1B PGAP1 NALCN DCLK1 NDUFS1 ATAD1 PYGO1 ALS2 APLP1 KIF3A FHOD3 LRRC49 ELAVL2 STXBP5L ASTN1 KCTD16 PREPL
DCUN1D4 SNAP25 PPFIA2 FRMD5 ADGRB3

Gene set: Hereditary hyperekplexia ORPHA:3197
